ZNF143 (zinc finger protein 143)
Homo sapiens, ChEA3 tissue library, all tissues

Content: genes co-expressed with the factor in samples of this tissue

Co-expressed genes (300):
RP11-536L3.4, CTD-2525I3.8, RP3-509L4.3, RP1-106C24.1, GTF2F2P1, PFN1P11, PAPOLG, RP11-10L12.2, RP11-345I18.4, C8orf44-SGK3, CACUL1, PIKFYVE, CD163L1, DOCK11P1, NFX1, VWA5A, ZNF514, GCNA, SPACA3, RP11-573M3.3, TXLNG, EEF1DP4, AC108059.2, AL513412.1, WDR75,
TARS3, C6orf62, RP4-665N4.4, CTD-3030D20.1, RP11-428P16.3, RP11-211A18.2, RP11-606P2.1, THAP5P1, HMSD, PEBP1P2, NEMP1, ATP5F1B, SAXO6, DCDC2C, FERP1, ZNF222, RP11-203L2.3, IQGAP1, AC069063.2, ATG5, RP11-420C9.1, RIF1, PHLPP1, SLC25A3, ZNF433,
NDUFA5P11, C5orf47, ST13P12, BBS4, PFN1P10, LAMP2, DFFB, ADGRG2, PAPSS1, RP11-357G3.2, PJA2, TFCP2, PKD1L3, LEAP2, SDE2, RPL7L1P10, SSX13P, AP1B1P1, CA6, RP3-419C19.3, ZNF140, PTP4A2P1, CNOT9, SEC22A, SAMTOR,
RNF183, RP5-1132H15.2, DUS2, AL365202.1, MTND4P32, GNAI3, EIF1P2, RP11-446E24.4, GUSBP1, AC064836.3, GCAT, GOLGA3, CHD1, GEMIN8, UQCC4, HMGB1P38, UBR7, ZNF92, EIF4EP2, RMC1, NDUFB7, FAM193A, GOLGA7, TAS2R12P, LRIF1,
PRPF40A, RP11-678L1.1, RPL23AP12, AC016753.1, GTSF1L, DDX46, WDR91, ZSCAN5A, CCN4, SGCZ, USP31, BCL2L2-PABPN1, CCDC120, TPI1, RAB3GAP2, AL022067.1, ZNF43, MCCC1, ZFAND1, SRPK2, RXYLT1, SUMO2P17, RP11-1O7.1, GTF2IRD1, RP1-228H13.2,
TPT1P11, FBXL13, AC226119.4, RP11-316K19.3, SPATA1, TPT1P3, RP11-717K11.2, SMC1B, WDR25, FAM9C, OVCH2, AC023491.2, XPNPEP3, THAP2, DMRTB1, DCP2, WASHC4, C14orf119, STX3, CLPB, ERCC4, NBPF20, ARID5B, PDPK2P, LSM12,
RP11-1198D22.1, TMEM60, USP15, VBP1, LINC00431, RP11-23J9.7, GON4L, IGFL3, SNX13, SUPT20HL2, DDX5, RPS4XP3, RP3-382I10.7, H2AZ1, CDK7, DCP1A, ACAT2, GPN3, RP11-140L24.3, TRAPPC8, PRRC1, RP4-781L3.1, COG5, SDCBP, ESCO2,
EXOSC1, YTHDF2, CEP57L1, DNAJC3, SYCP3, NFYB, SLC22A10, ZPBP2, RNFT2, CWC22, RP3-393P12.1, ZNF616, ELF2, DHX40P1, ZNF883, MRPS5, RP3-477M7.5, PRKAB1, TCTN3, TMTC3, PLAA, TMC2, SUGT1P3, RIIAD1, CTC-493P15.2,
KRT17P7, CTD-2521M24.13, VDAC2, TTLL4, AC022182.2, DEPDC4, KLF7P1, AC007387.2, THRAP3, C6orf52, RPSAP1, ILK, SRP54, ARGFXP2, PSMC4, TPI1P4, KIAA0825, ZNF470, CANX, RP11-64K7.1, ATOSA, ANKRD31, DSEL, LTN1, TAF1B,
TOPAZ1, SBF2, RNF38, TEX35, THOC1, RPS4XP19, PMCHL2, TFB2M, RP11-337A23.5, RBPJ, ARK2N, MED23, CCNB3, IGHVII-28-2, NUP107, ARIH1, KRT17P5, INCA1, MRPL28, DNTTIP2, HMGB1, WAPL, AANAT, RP11-606M12.1, MBD1,
ERCC6L, DDX50, NDUFV2P1, UBR2, EEF1E1, DCK, RP11-611O2.3, PSMA3, SMC3, TMEM106B, NAE1, WSB1, UBE2Q2, NUP43, RSPRY1, RNF103-CHMP3, ORC3, MRPL47, COX8C, VPS13C, ZNF701, LARS1, FAM86FP, RNF212B, C14orf39,
TIGAR, EIF4E, RAD51AP2, MAJIN, AP000705.8, RNF34, WIPI2, SPATA22, TPGS2, PTCHD4, ZNF286A, PPP2R1A, EIF2A, EDRF1, API5P1, CCDC148, MAGOHB, RPS2P1, UBE2D3, CTD-3145H4.1, RP11-587D21.1, UCHL3, PLEKHB2, TMEM33, SYCP1
